Neuromedin-K receptor (TACR3)
Therapeutic Target Database, successful target

Gene: TACR3
Synonyms: Tachykinin receptor 3; TACR3; Neuromedin K receptor; Neurokinin-3 receptor; Neurokinin B receptor; NKR; NK-3R; NK-3 receptor
Class: GPCR rhodopsin
Function: This is a receptor for the tachykinin neuropeptide neuromedin-K (neurokinin B). It is associated with G proteins that activate a phosphatidylinositol-calcium second messenger system. The rank order of affinity of this receptor to tachykinins is: neuromedin-K > substance K > substance P.

Drugs by highest clinical status
Approved: Fezolinetant
Phase 3: Elinzanetant
Phase 2: AZD2624 (modulator); Talnetant (antagonist); Senktide (agonist)
Phase 1: GSK1144814 (modulator)
Discontinued in Phase 2b: Osanetant (antagonist)
Discontinued in Phase 2: CS-003 (antagonist)
Discontinued in Phase 1: SSR-146977 (antagonist)
Preclinical: SB222200 (antagonist)
Investigative: GSK-172981 (antagonist); R-820 (antagonist); GR138676 (antagonist); PD-157672 (inhibitor); NEUROKININ B (inhibitor); PD 154740 (antagonist); PD-161182 (inhibitor); 3-methoxy-N',2-diphenylquinoline-4-carbohydrazide (inhibitor); N-phenethyl-2-phenylquinoline-4-carboxamide (inhibitor); PD-160946 (inhibitor); 2-phenyl-N-(1-phenylethyl)quinoline-4-carboxamide (inhibitor); N',2-diphenylquinoline-4-carbohydrazide 8m (antagonist); N',2-diphenylquinoline-4-carbohydrazide (antagonist); kassinin (agonist); eledoisin (agonist); neurokinin A (agonist); SCH 206272 (antagonist)
